# Digoxigenin CTD 00005824

Organism: Homo sapiens
Source: Enrichr library DSigDB
Set type: genes related to a drug: targets, kinase assay hits, perturbation signatures and literature links
Resource: http://tanlab.ucdenver.edu/DSigDB/DSigDBv1.0/

Genes (28):
- ITGA4 (integrin subunit alpha 4)
- IL6R (interleukin 6 receptor)
- HTR5A (5-hydroxytryptamine receptor 5A)
- IDH1 (isocitrate dehydrogenase (NADP(+)) 1)
- VEGFA (vascular endothelial growth factor A)
- MITF (melanocyte inducing transcription factor)
- MDM4 (MDM4 regulator of p53)
- OPRM1 (opioid receptor mu 1)
- NFE2L2 (NFE2 like bZIP transcription factor 2)
- NR5A1 (nuclear receptor subfamily 5 group A member 1)
- IL1B (interleukin 1 beta)
- STK33 (serine/threonine kinase 33)
- EPAS1 (endothelial PAS domain protein 1)
- CFTR (CF transmembrane conductance regulator)
- MC4R (melanocortin 4 receptor)
- SMAD3 (SMAD family member 3)
- MDM2 (MDM2 proto-oncogene)
- TNFRSF10B (TNF receptor superfamily member 10b)
- CCL4 (C-C motif chemokine ligand 4)
- NCOA3 (nuclear receptor coactivator 3)
- CXCL8 (C-X-C motif chemokine ligand 8)
- OPRD1 (opioid receptor delta 1)
- CCL2 (C-C motif chemokine ligand 2)
- NR5A2 (nuclear receptor subfamily 5 group A member 2)
- PAX8 (paired box 8)
- HIF1A (hypoxia inducible factor 1 subunit alpha)
- NR2F2 (nuclear receptor subfamily 2 group F member 2)
- TSHR (thyroid stimulating hormone receptor)
